Organism: Homo sapiens
Source: Enrichr library Achilles fitness
Set type: genes whose shRNA knockdown changes the fitness of a cancer cell line more than in other lines
Resource: http://www.broadinstitute.org/achilles

Fitness increased (203):
ABCB1, ABCB7, ACCS, ACTC1, ADGRD2, ADORA1, AGBL3, ALG12, ARCN1, ARL2-SNX15, ATF6, ATP13A2, ATP1A1, BAZ1A, CACNA1F, CACNA2D3, CDC5L, CDH3, CELA2B, CHAF1A, CHRNB2, CKAP5, CLDN18, CNNM4, COPZ1,
COX8A, CPN1, CSNK2B, CTNNB1, CWC22, CX3CL1, CXCL16, CYB561, CYBRD1, CYP2C9, DAG1, DCN, DDX18, DDX3X, DLX1, DNASE1L2, DTX1, DUS3L, DYNC1H1, EEF2, EFHC1, EFNA3, EIF2B3, EIF3E, EIF4A3,
FAM120A, FAU, FBN2, FOXI1, FZD3, FZD8, FZD9, GALNS, GCLC, GDF10, GLP2R, GNB1L, GPR142, GPR19, GPR31, GPS1, GTF2IRD2, GTF2IRD2B, GTF2IRD2P1, GTPBP3, HAUS1, HHEX, HIF1A, HMSD, HSD11B1L,
HSPA9, IDH2, IKZF2, IL1B, IL27RA, IL9R, ISY1-RAB43, ITGA4, ITGAV, ITGB4, KHDRBS2, KPNA3, KRT17, KRT19, L3MBTL2, LANCL2, LEP, LOC93432, LPAR2, LRP3, MAN1A2, MARCO, MED14, MED19, MICU1,
MLC1, MNX1, MORC3, MXD3, MYCBP2, MYO1A, NACA, NACA2, NDUFB10, NEDD8, NEUROD4, NME1-NME2, NR2F6, NUP205, NXF1, OAZ1, OGFOD2, OLIG3, OXSM, P2RY8, PACSIN1, PBX1, PCBP1, PCCA, PCDHB9,
PCSK6, PDIK1L, PEX1, PEX5, PGF, PHB1, PI4KA, PI4KAP1, PI4KAP2, PIK3CD, PIK3R1, PLCD3, PMM1, POLDIP3, POLE, POLRMT, PPP1R12A, PRCC, PRG3, PRPF38A, PSKH1, PSME1, PTGER3, QARS, RAB40B,
RAB43, RAB5B, RAPGEF1, RASAL1, RAX2, RBP4, REG3A, RNASEH2A, RND3, RNMT, RPP38, RPS12, RPS15, RPS25, RPS4X, RPS8, RPSA, RUVBL1, SCRT1, SENP8, SET, SGCB, SIRPA, SLC25A12, SLC30A8,
SLC71A2, SMC1A, SNRPB, SNX15, SORCS3, SOS1, SP4, SRRM1, SSRP1, SYTL2, TACC3, TAF2, TAP2, TAS2R9, TP73, TRIM45, TUBG1, TUBGCP3, TUFT1, UBE2D3, UNKL, USP40, USPL1, VPS28, VTI1A,
ZNF107, ZNF420, ZRANB2

Fitness decreased (93):
ADGRE5, ADH1A, ALDH1B1, ANXA4, ATR, BARHL1, BATF, BCR, BIRC2, CAPN12, CBX7, CD99, CDKL4, CRYBB2, CSF1, CTR9, DCLRE1B, DRD2, ELAVL2, EPHB1, ERCC8, EVX1, FAF2, FRMPD2B, GAP43,
GPR143, GPR151, H2AZ1, HCN3, HIBADH, HNF4G, HOXB8, HSD17B1, HSD17B11, HSDL2, IFNA6, IGF1R, IKZF4, IMMP1L, IMPACT, INSM2, ISL1, LMO7, LOC100506859, MAP3K21, MCHR1, MINK1, MNAT1, MTNR1B, MYH7,
NFKBIA, NRP2, NUDT13, OR1B1, OR2G3, OR8G5, OXSR1, P2RX4, P2RY10, PAX9, PLA2G2A, PMF1, PRKAR2A, PROC, PRPF6, PRRG4, RAB15, RBMS1, RGS18, RNASE8, RNF148, RNF17, RPS6KL1, SEPTIN3, SLC10A6,
SLC12A2, SLC5A3, SNAPIN, STRN4, TCEA3, TCN2, TGIF2, TNK2, TNNC2, TPO, UBE2J1, WDR90, WFDC10B, XBP1, YPEL2, ZEB2, ZNF234, ZNF257

Gene list: TC71-bone
